Organism: Homo sapiens
Source: miEAA, NPInter mature

microRNAs (12):
hsa-miR-185-3p, hsa-miR-193b-3p, hsa-miR-324-3p, hsa-miR-1270, hsa-miR-4259, hsa-miR-620, hsa-miR-1285-3p, hsa-miR-143-3p, hsa-miR-4290, hsa-miR-1913, hsa-miR-4260, hsa-miR-762

microRNA set: NOL6
